Organism: Mus musculus
Source: Alliance of Genome Resources disease annotations
Evidence codes: IEA electronic annotation

Associated genes (1):
- Cldn11 (claudin 11): implicated via orthology, IEA based on CLDN11 (Hsa)

Disease: hypomyelinating leukodystrophy 22
A hypomyelinating leukodystrophy characterized by global developmental delay with mildly impaired intellectual development, motor impairment with limited or no ability to walk, and dysarthria that has material basis in heterozygous mutation in the CLDN11 gene on chromosome 3q26.
Identifier: DOID:0070402
Synonyms: HLD22
Parent terms: is a autosomal dominant disease; is a hypomyelinating leukodystrophy
